Organism: Rattus norvegicus
Source: Gene Ontology annotations
Aspect: molecular function
Evidence codes: IDA direct assay; IEA electronic annotation; IMP mutant phenotype; ISO sequence orthology; ISS sequence or structural similarity

Genes annotated directly (3):
- Ndst2 (N-deacetylase and N-sulfotransferase 2): enables, IEA; ISO
- Ndst3 (N-deacetylase and N-sulfotransferase 3): enables, IEA; ISO
- Ndst1 (N-deacetylase and N-sulfotransferase 1): enables, IDA PMID:8483907; IMP PMID:9915799; ISS; IEA; 1 more

GO term: heparan sulfate N-deacetylase activity
Catalysis of the reaction: H2O + [heparan sulfate]-N-acetyl-alpha-D-glucosamine = acetate + H+ + [heparan sulfate]-alpha-D-glucosamine.
Identifier: GO:0102140
Parent terms: is a deacetylase activity; is a carboxylic ester hydrolase activity
